Disease: recessive dystrophic epidermolysis bullosa
Species: Homo sapiens
Database: Rat Genome Database disease ontology annotations
Description: An epidermolysis bullosa dystrophica characterized by recurrent blistering at the level of the sublamina densa beneath the cutaneous basement membrane; it has material basis in homozygous or compound heterozygous mutation in the gene encoding type VII collagen (COL7A1) on chromosome 3p21.
Identifier: DOID:0060642
Synonyms: autosomal recessive dystrophic epidermolysis bullosa generalisata gravis; autosomal recessive dystrophic epidermolysis bullosa, Hallopeau-Siemens type; autosomal recessive epidermolysis bullosa dystrophica inversa; dystrophic epidermolysis bullosa, autosomal recessive; epidermolysis bullosa dystrophica, AR; epidermolysis bullosa dystrophica, autosomal recessive
Parent terms: is a autosomal recessive disease; is a epidermolysis bullosa dystrophica
Evidence codes: IAGP association of genotype and phenotype; ISO sequence orthology; ISS sequence or structural similarity

Genes annotated directly (4):
- MMP1 (matrix metallopeptidase 1): IAGP from ClinVar PMID:25741868
- GRIP1 (glutamate receptor interacting protein 1): ISS from MouseDO
- EPN3 (epsin 3): IAGP from ClinVar PMID:25741868
- COL7A1 (collagen type VII alpha 1 chain): IAGP from ClinVar; IAGP from ClinVar PMID:10084325; IAGP from ClinVar PMID:10383749; 40 more
